Organism: Homo sapiens
Source: miEAA, miRBase Seed family mature

microRNAs (1):
hsa-miR-6771-3p

microRNA set: AAACCCC
